MCM2
Homo sapiens, Harmonizome dataset Hub Proteins Protein-Protein Interactions

minichromosome maintenance complex component 2. The protein encoded by this gene is one of the highly conserved mini-chromosome maintenance proteins (MCM) that are involved in the initiation of eukaryotic genome replication. The hexameric protein complex formed by MCM proteins is a key component of the pre-replication complex (pre_RC) and may be involved in the formation of replication forks and in the recruitment of other DNA replication related proteins. This protein forms a complex with MCM4, 6, and 7, and has been shown to regulate the helicase activity of the complex. This protein is phosphorylated, and thus regulated by, protein kinases CDC2 and CDC7. Multiple alternatively spliced transcript variants have been found, but the full-length nature of some variants has not been defined. [provided by RefSeq, Oct 2012] (NCBI Entrez Gene Database, 4171)

Link: http://www.ncbi.nlm.nih.gov/gene/4171
Set type: hub protein
Association: protein-hub protein associations from aggregated protein-protein interaction data
Measurement: association by data aggregation

Genes (160):
APEX2 ZNF410 TTI2 CDK4 CPSF1 CCNC GLRX3 AURKA ORC2 NUBP1 DSN1 PRKAG1 MPP3 CDC7 EMD MCM7 MCPH1 ART5 UBP1 RYBP PFDN1 MCHR1 SMC3 GLUD1 CDC6
MCM10 ORC6 SSRP1 ATG3 UPRT COQ4 CYP19A1 PTK2B GID4 COG4 IDH2 KAT7 PRPF3 MSH3 TRIM21 LSP1 MRPS35 RPS4X PLK1 CDC16 SRCAP AIRE DUSP11 CCT2 IKBKE
TBP MGMT PIN4 MOB4 ORC5 XPO1 FAU MSH2 MED14 NUP188 MCM3 RO60 KAT2A CDKN2A RPA1 EFEMP2 EXOC6 FCP1 ATR PDB1 STIP1 PDIA2 SETD1A MAPK9 RPA2
PRH2 IPO5 ORC4 RPA3 TPSAB1 SIRT2 H4C1 CDT1 MCM6 RAD52 DDA1 SPSB1 GLI2 GSK3B BUB1B HAT1 GNB5 MCM5 CTDSP1 ATM MRC1 UBA1 NAA10 CCNA1 H3-4
MRPL22 SF3B1 CDK2 SMARCC1 AHSA1 AHSA2P DEFA1 PDCD11 NABP1 SUPT5H CSNK2A2 MCM4 ACSL5 SIL1 SKIC2 ACTL6A SLC1A2 TCEA2 UTP6 NIP7 MCM2 DIAPH3 VTA1 PNP FUT2
CCT3 ING5 ABCC8 IBA57 MMS19 LPIN3 AKAP8 PHC2 SEC63 CCNB2 PMM1 CCT8 BRCC3 CDC45 ISCU MDH1 CDK6 ORC1 CSNK2A1 GTF2H1 ENG DBF4 CCL2 UBA5 TXNL4A
UTP23 GTF2B WDHD1 GSX1 EXOSC10 FAM43A COG8 CDK7 CLPB ASCL3
